Organism: Mus musculus
Source: Gene Ontology annotations
Aspect: cellular component
Evidence codes: IBA biological aspect of ancestor; IDA direct assay; IEA electronic annotation; ISO sequence orthology

Genes annotated directly (4):
- Cplx1 (complexin 1): part of, IEA; ISO PMID:7553862
- Snap25 (synaptosomal-associated protein 25): part of, IDA PMID:21040848; IBA; IEA; ISO PMID:7553862
- Stx1a (syntaxin 1A (brain)): part of, IEA; ISO PMID:7553862
- Vamp2 (vesicle-associated membrane protein 2): part of, ISO PMID:7553862

GO term: synaptobrevin 2-SNAP-25-syntaxin-1a-complexin I complex
A SNARE complex that contains synaptobrevin 2 (VAMP2), SNAP-25, syntaxin 1a, and complexin I (or orthologs thereof).
Identifier: GO:0070032
Parent terms: is a SNARE complex
